Gene set: increased incidence of tumors by uv-induction
Species: Mus musculus (genes given as human orthologs)
Database: Harmonizome dataset MPO Gene-Phenotype Associations
Description: higher than normal frequency of tumor incidence induced by exposure to ultraviolet light (Mammalian Phenotype Ontology, MP_0004501)
Link: http://www.informatics.jax.org/searches/Phat.cgi?id=MP:0004501
Set type: phenotype
Association: gene-phenotype associations from phenotyping studies of knockout mice
Measurement: association by various assays depending on phenotype

Genes (7):
- DDB2 (damage specific DNA binding protein 2)
- ERCC2 (ERCC excision repair 2, TFIIH core complex helicase subunit)
- ERCC8 (ERCC excision repair 8, CSA ubiquitin ligase complex subunit)
- GADD45A (growth arrest and DNA damage inducible alpha)
- POLH (DNA polymerase eta)
- XPA (XPA, DNA damage recognition and repair factor)
- XPC (XPC complex subunit, DNA damage recognition and repair factor)
